Organism: Homo sapiens
Source: ChEA3 tissue library, heart
Content: genes co-expressed with the factor in samples of this tissue

Co-expressed genes (300):
ALDH1L2, LTBP2, NNMT, LIMA1, TIMP2, CERCAM, GALNT10, SEC24D, SLC25A43, BTBD19, FAP, PLBD2, SPOCK1, PXDC1, MRC2, PLK3, ITGBL1, COL1A2, SPARC, LOXL1, LOX, TSHZ3, BACE2, LRP10, DDR2,
EDIL3, EVA1A, CD44, ADAM12, GBA1, TNFAIP6, ADCY7, MMP2, EDA2R, MMP14, MAN2B2, PDLIM2, PPP1R18, ITGB5, RP11-443P15.2, SLC2A10, CNOT6LP1, PKD2, SEC61A1, FN1, EXT2, NDST1, TPST1, ANXA5, IKBIP,
HHIPL1, PLPPR2, SERPINE2, TRPA1, MFAP5, ARF4, RCN3, LAMP2, FAS, CCDC80, SLC39A6, COL1A1, PODNL1, TPBG, RAB11FIP5, GLIS3, GSDME, DNAAF8, DUSP14, RECK, C11orf24, TOR1B, ATP10D, EHD2, DDAH1,
SCARB2, DPP4, ITGB1, THBS1, SH3RF1, RP11-295K3.1, TRAM2, PLXNA3, RP11-686D22.7, GOLGA5, SLC9D1, TWF1, FKBP14, SSC5D, ANXA2, PCDHGA12, RP11-686D22.3, SUMF1, CALU, CALD1, CDKN2B, MEGF6, POLH, ACVR1, SEL1L3,
PRKCA, MDGA1, IL10RB, SLC35B3, P4HB, ERGIC1, LAMP1, CBLN3, GNG12, STIMATE, KDELR3, DNAI3, RRBP1, RP1-199J3.5, MTX1LP, EVC, TMED3, CCIN, RUSC2, LTBR, CDH11, GTF2H1, PCDHGB5, DCBLD1, SLC35C1,
HRH1, PAPSS2, RP11-420L9.2, COL8A1, LOXL2, ACTN1, STAT2, CREB3L1, SH3BGRL3, NDEL1, SYNC, PIGV, GPX8, FAM3C2P, ABCC1, THBS2, NMI, BGN, UCHL1, DNASE2, SPRED3, MYO1D, ITGA11, NAGLU, SNX33,
EDEM1, TMEM268, MUC1, GLIPR1, P4HA2, MVP, AC090094.1, S100A11, FAM114A1, ANO10, INHBA, CALHM5, MYOF, MCFD2, MFSD1, PLOD3, MAN1B1, ABC13-48559800H2.1, P4HA3, VASN, CGREF1, FSTL1, VOPP1, CTIF, GLT8D2,
NQO1, MYH13, IFITM10, VAX2, PLOD1, FCHSD1, HSF2BP, GALNT2, CAP1, KIRREL3, PXDN, TBC1D2, ANTXR1, SLC66A1LP, TBC1D2B, B4GALT1, CDKN1A, CCN2, APMAP, CNST, COL4A1, RP11-33O4.2, COL4A4, PDIA5, GARS1,
SEMA3C, ADAM9, DAP, ATL1, TSSK5P, S100A16, CARS1, COL5A2, FKBP9, PNMA2, TXNDC5, SH2D4A, KIF3B, JHY, QSOX1, SEMA4F, KRT7, GLS, BST1, CDC42EP1, MMP17, LRP12, FANK1, SFXN3, GBP3,
NABP1, SHISAL1, TOR1A, TAGLN, DEGS1, CSGALNACT2, CARM1LP, ZMAT3, ITGA5, DCTD, ANKIB1, LGALS1, OSMR, CAPN2, WNK4, MXRA8, MOCOS, IDUA, VEGFC, COPZ2, ERLEC1, COLGALT1, RP11-115L11.1, LRRC8E, CFAP300,
SPATA9, CDK15, SNX25, G6PD, EXT1, DEPDC7, ADM2, ELOVL1, TNFRSF10D, YIPF5, SUSD1, EMP3, ULBP1, MEDAG, NCSTN, MYDGF, CYB561D1, TIGAR, SFRP4, SBDSP1, BZW1P2, AC098614.2, TTC7A, TBC1D20, CNTNAP1,
PDCD1LG2, COL4A2, OAT, RP11-49C9.2, NIBAN2, CNN3, KRT87P, FKBP10, STX2, SUMF2, RPN2, TXNRD1, TEKTIP1, TCTN3, SEC31A, SLC22A23, TES, IFNWP19, MICAL1, MICAL2, TNFRSF1A, SHC1, MTCL3, ABHD4, NAGPA

Transcription factor: RUNX1 (RUNX family transcription factor 1)
